Organism: Saccharomyces cerevisiae S288C
Source: Saccharomyces Genome Database phenotype annotations

Genes whose perturbation gives this phenotype (4):
- CDC37 (Hsp90 co-chaperone CDC37): null, classical genetics PMID:19399909
- HSC82 (Hsp90 family chaperone HSC82): null, classical genetics PMID:19399909
- HSF1 (stress-responsive transcription factor HSF1): reduction of function, classical genetics PMID:19399909
- STI1 (Hsp90 cochaperone STI1): null, classical genetics PMID:19399909

Phenotype: resistance to chemicals: decreased (molybdate)
Parent terms: is a resistance to chemicals: decreased
